microtubule-based movement
Arabidopsis thaliana, Gene Ontology annotations

A microtubule-based process that results in the movement of organelles, other microtubules, or other cellular components. Examples include motor-driven movement along microtubules and movement driven by polymerization or depolymerization of microtubules.

Identifier: GO:0007018
Parent terms: is a microtubule-based process
Child terms with annotated genes: transport along microtubule (1); microtubule sliding (1); chromosome movement towards spindle pole (1)
Aspect: biological process
Evidence codes: IBA biological aspect of ancestor; IDA direct assay; IEA electronic annotation

Genes annotated directly (1):
- ZWI (kinesin-like calmodulin-binding protein (ZWICHEL)): involved in, IDA PMID:26287478; IDA PMID:8990207; IEA; IBA

Genes annotated directly: involved in, IEA; IBA (24):
AT1G21730 AT3G49650 AT5G27950 ATK1 AT5G02370 AT5G27550 AT4G39050 AT1G20060 ATK2 AT2G21380 PAKRP1 AT3G63480 AT3G20150 ATK5 AT4G14330 ATK3 AT3G12020 ARK2 AT5G23910 MRH2 AT1G55550 AT5G06670 ARK3 KINESIN-12B

Genes annotated directly: involved in, IEA (38):
- AT1G09170 (P-loop nucleoside triphosphate hydrolases superfamily protein with CH (Calponin Homology) domain-containing protein)
- AT1G18410 (P-loop containing nucleoside triphosphate hydrolases superfamily protein)
- AT1G18550 (ATP binding microtubule motor family protein)
- AT1G63640 (P-loop nucleoside triphosphate hydrolases superfamily protein with CH (Calponin Homology) domain-containing protein)
- AT1G72250 (Di-glucose binding protein with Kinesin motor domain-containing protein)
- AT1G73860 (P-loop containing nucleoside triphosphate hydrolases superfamily protein)
- AT2G21300 (ATP binding microtubule motor family protein)
- AT2G22610 (Di-glucose binding protein with Kinesin motor domain-containing protein)
- AT2G28620 (P-loop containing nucleoside triphosphate hydrolases superfamily protein)
- AT2G36200 (P-loop containing nucleoside triphosphate hydrolases superfamily protein)
- AT2G37420 (ATP binding microtubule motor family protein)
- AT2G47500 (P-loop nucleoside triphosphate hydrolases superfamily protein with CH (Calponin Homology) domain-containing protein)
- AT3G10180 (P-loop containing nucleoside triphosphate hydrolases superfamily protein)
- AT3G10310 (P-loop nucleoside triphosphate hydrolases superfamily protein with CH (Calponin Homology) domain-containing protein)
- AT3G16060 (ATP binding microtubule motor family protein)
- AT3G44050 (P-loop containing nucleoside triphosphate hydrolases superfamily protein)
- AT3G45850 (P-loop containing nucleoside triphosphate hydrolases superfamily protein)
- AT3G51150 (ATP binding microtubule motor family protein)
- AT4G15885 (kinesin motor protein-like protein)
- AT4G24170 (ATP binding microtubule motor family protein)
- AT4G38950 (ATP binding microtubule motor family protein)
- AT5G33300 (chromosome-associated kinesin-like protein)
- AT5G41310 (P-loop nucleoside triphosphate hydrolases superfamily protein with CH (Calponin Homology) domain-containing protein)
- AT5G42490 (ATP binding microtubule motor family protein)
- AT5G60930 (P-loop containing nucleoside triphosphate hydrolases superfamily protein)
- AT5G66310 (ATP binding microtubule motor family protein)
- ATK4 (kinesin 4)
- FRA1 (P-loop containing nucleoside triphosphate hydrolases superfamily protein)
- HIK (ATP binding microtubule motor family protein)
- KAC1 (kinesin like protein for actin based chloroplast movement 1)
- KAC2 (kinesin like protein for actin based chloroplast movement 2)
- KICP-02 (ATP binding microtubule motor family protein)
- KINESIN-13A (P-loop containing nucleoside triphosphate hydrolases superfamily protein)
- KP1 (kinesin-like protein 1)
- POK1 (phragmoplast orienting kinesin 1)
- POK2 (phragmoplast orienting kinesin 2)
- TES (ATP binding microtubule motor family protein)
- ZCF125 (P-loop containing nucleoside triphosphate hydrolases superfamily protein)
